Disease: H5N1 influenza
Species: Homo sapiens
Database: DisGeNET, all sources
UMLS: C2748361
Class: Disease or Syndrome

Score below 0.1, mostly text-mined (31):
PTPN11, IVNS1ABP, IFNA1, IFNA13, MX1, CEACAM1, H1-2, IFI35, IFNG, IL10, IL17A, IL18, KRT31, LGALS3, PLAAT4, SOD1, SPINT1, ST14, MAP3K7, TH, TLR4, TNF, NOLC1, HAX1, CPSF4,
RIGI, ROBO3, TRIM69, TICAM1, MIR136, MIR24-1
